# L-ornithine transaminase activity

Organism: Macaca mulatta
Source: Gene Ontology annotations
Aspect: molecular function
Evidence codes: IBA biological aspect of ancestor; IEA electronic annotation

Catalysis of the reaction: a 2-oxocarboxylate + L-ornithine = L-glutamate 5-semialdehyde + an L-alpha-amino acid.

Genes annotated directly (1):
- OAT (ornithine aminotransferase): enables, IBA; IEA

Identifier: GO:0004587
Synonyms: ornithine aminotransferase activity; ornithine-oxo-acid aminotransferase activity
Parent terms: is a transaminase activity
